# multivesicular body-lysosome fusion

Organism: Gallus gallus
Source: Gene Ontology annotations
Aspect: biological process
Evidence codes: IEA electronic annotation

The organelle membrane fusion process in which the membrane of a multivesicular body fuses with a lysosome to create a hybrid organelle.

Genes annotated directly (1):
- CHMP3 (charged multivesicular body protein 3): involved in, IEA

Identifier: GO:0061763
Synonyms: fusion of multivesicular body to lysosome; fusion of MVB to lysosome; MVB-lysosome fusion
Parent terms: is a vesicle fusion; is a lysosomal membrane organization; part of endosome to lysosome transport via multivesicular body sorting pathway
